Organism: Mus musculus
Source: miEAA, miRWalk GO mature

microRNAs (16):
- mmu-miR-19b-3p
- mmu-miR-181a-5p
- mmu-miR-223-3p
- mmu-miR-7b-5p
- mmu-miR-1a-3p
- mmu-miR-340-5p
- mmu-miR-149-5p
- mmu-miR-34b-5p
- mmu-miR-324-3p
- mmu-miR-9-5p
- mmu-miR-425-5p
- mmu-miR-17-5p
- mmu-miR-30e-5p
- mmu-miR-541-5p
- mmu-let-7b-5p
- mmu-miR-301b-3p

microRNA set: GO0006986 response to unfolded protein
